Gene set: PMC7886702 F4
Species: Homo sapiens
Database: Enrichr library PFOCR Pathways 2023
Study: PMC7886702
Set type: genes read from a pathway figure of a published paper
Resource: https://pfocr.wikipathways.org/

Genes (18):
AGTR1, BCL6, CSF1, GBP1, GBP5, HAPLN3, IRF8, LBP, MAP2K6, MYH10, PRDM1, PRF1, STAT1, TAP1, TNF, TNFAIP2, TP53, UBASH3B
